solid phase of interstitial matrix
Macaca mulatta, Gene Ontology annotations

The solid compartment of the interstitial matrix, including interstitial collagens such as fibrillar and fibril-associated collagens and non-collagenous glycoproteins like fibronectin and elastin.

Identifier: GO:0140151
Parent terms: is a external encapsulating structure; part of interstitial matrix
Child terms with annotated genes: non-collagenous component of interstitial matrix (112); collagenous component of interstitial matrix (22)
Aspect: cellular component
Evidence codes: IEA electronic annotation

Genes annotated directly (3):
- COL1A2 (collagen type I alpha 2 chain): located in, IEA
- COL3A1 (collagen type III alpha 1 chain): located in, IEA
- COL2A1 (collagen type II alpha 1 chain): located in, IEA

Further genes annotated to more specific terms (130):
ADAMTSL4 COL5A1 SLIT3 MFAP5 COL5A3 CRIM1 COL9A3 PCOLCE THBS4 FGL2 VIT FBLN2 MMRN1 PCOLCE2 LTBP3 LOXL2 EFEMP1 TBCEL COL11A1 COCH THBS3 TNXB VWA7 TECTB COL16A1
SVEP1 COL1A1 THBS2 COL9A1 COL6A2 COL8A1 CCN6 SLIT2 VWCE EGFLAM CILP2 MFAP4 COL20A1 IGFBP6 LOXL1 CILP COL12A1 MATN1 FBLN5 SLIT1 COL21A1 TNN IGFBPL1 GAS6 PXDN
HMCN1 LGI3 OTOG CCN1 VWA2 SNED1 TNC EMILIN1 LGI1 COL14A1 SMOC2 ZP4 COL5A2 LTBP2 VWA5A OIT3 THBS1 MFAP1 LOX VWF FBN2 MATN3 COL9A2 RSPO4 CCN3
LUM FBLN1 ELN ANOS1 EDIL3 COL10A1 HMCN2 CRELD1 ECM1 MMRN2 RSPO2 TINAGL1 RSPO1 LTBP4 IGFBP7 DMP1 MATN2 FBN3 CCN2 EMILIN2 EMILIN3 LGI2 SERINC2 ZP1 LTBP1
MATN4 SMOC1 VWA1 AEBP1 TINAG TNR THSD4 CFL1 COL6A1 LGI4 HSPG2 COMP LOXL4 RSPO3 CCN5 FBN1 CCN4 SRPX LOXL3 BMPER TGFBI POSTN COL22A1 SPON1 COL24A1
TMEM87B MFAP2 EFEMP2 COL27A1 TSPEAR
